Compounds and their targets, DGIdb
Organism: Homo sapiens

1,2-diamino cyclopentane-based derivative 26: HCRTR1 (TTD); HCRTR2 (TTD)
1,2-diamino cyclopentane-based derivative 30: HCRTR1 (TTD); HCRTR2 (TTD)
1,2-diamino cyclopentane-based derivative 31: HCRTR1 (TTD); HCRTR2 (TTD)
1,2-diamino cyclopentane-based derivative 34: HCRTR1 (TTD); HCRTR2 (TTD)
1,2-diamino cyclopentane-based derivative 10: HCRTR1 (TTD); HCRTR2 (TTD)
1,2-diamino cyclopentane-based derivative 3: HCRTR1 (TTD); HCRTR2 (TTD)
1,2-diamino cyclopentane-based derivative 32: HCRTR1 (TTD); HCRTR2 (TTD)
1,2-diamino cyclopentane-based derivative 33: HCRTR1 (TTD); HCRTR2 (TTD)
1,2-diamino cyclopentane-based derivative 8: HCRTR1 (TTD); HCRTR2 (TTD)
1,2-diamino cyclopentane-based derivative 11: HCRTR1 (TTD); HCRTR2 (TTD)
1,2-diamino cyclopentane-based derivative 12: HCRTR1 (TTD); HCRTR2 (TTD)
1,2-diamino cyclopentane-based derivative 15: HCRTR1 (TTD); HCRTR2 (TTD)
1,2-diamino cyclopentane-based derivative 16: HCRTR1 (TTD); HCRTR2 (TTD)
1,2-diamino cyclopentane-based derivative 18: HCRTR1 (TTD); HCRTR2 (TTD)
1,2-diamino cyclopentane-based derivative 19: HCRTR1 (TTD); HCRTR2 (TTD)
1,2-diamino cyclopentane-based derivative 2: HCRTR1 (TTD); HCRTR2 (TTD)
1,2-diamino cyclopentane-based derivative 20: HCRTR1 (TTD); HCRTR2 (TTD)
1,2-diamino cyclopentane-based derivative 4: HCRTR1 (TTD); HCRTR2 (TTD)
1,2-diamino cyclopentane-based derivative 5: HCRTR1 (TTD); HCRTR2 (TTD)
1,2-diamino cyclopentane-based derivative 6: HCRTR1 (TTD); HCRTR2 (TTD)
1,2-diamino cyclopentane-based derivative 7: HCRTR1 (TTD); HCRTR2 (TTD)
1,2-diamino cyclopentane-based derivative 14: HCRTR1 (TTD); HCRTR2 (TTD)
1,2-diamino cyclopentane-based derivative 17: HCRTR1 (TTD); HCRTR2 (TTD)
1,2-diamino cyclopentane-based derivative 21: HCRTR1 (TTD); HCRTR2 (TTD)
1,2-diamino cyclopentane-based derivative 22: HCRTR1 (TTD); HCRTR2 (TTD)
1,2-diamino cyclopentane-based derivative 23: HCRTR1 (TTD); HCRTR2 (TTD)
1,2-diamino cyclopentane-based derivative 24: HCRTR1 (TTD); HCRTR2 (TTD)
1,2-diamino cyclopentane-based derivative 27: HCRTR1 (TTD); HCRTR2 (TTD)
1,2-diamino cyclopentane-based derivative 29: HCRTR1 (TTD); HCRTR2 (TTD)
1,2-diamino cyclopentane-based derivative 9: HCRTR1 (TTD); HCRTR2 (TTD)
RTOXA-43: HCRTR1 (agonist; GuideToPharmacology); HCRTR2 (agonist; GuideToPharmacology)
NAG 26: HCRTR1 (agonist; GuideToPharmacology); HCRTR2 (agonist; GuideToPharmacology)
OREXIN-A: HCRTR1 (agonist; GuideToPharmacology); HCRTR2 (agonist; GuideToPharmacology)
COMPOUND 1 [PMID: 33547286]: HCRTR1 (agonist; GuideToPharmacology); HCRTR2 (agonist; GuideToPharmacology)
[ALA11, D-LEU15]OREXIN-B: HCRTR1 (agonist; GuideToPharmacology); HCRTR2 (agonist; GuideToPharmacology)
(R)-YNT-3708: HCRTR1 (agonist; GuideToPharmacology); HCRTR2 (agonist; GuideToPharmacology)
SB-649868: HCRTR1 (inhibitor; ChEMBL, GuideToPharmacology, TTD); HCRTR2 (inhibitor; ChEMBL, GuideToPharmacology)
SUVOREXANT: HCRTR1 (inhibitor; ChEMBL, GuideToPharmacology, TdgClinicalTrial); HCRTR2 (inhibitor; ChEMBL, GuideToPharmacology, TTD, TdgClinicalTrial)
ALMOREXANT: HCRTR1 (inhibitor; ChEMBL, GuideToPharmacology, TdgClinicalTrial); HCRTR2 (inhibitor; ChEMBL, GuideToPharmacology, TdgClinicalTrial)
SB-410220: HCRTR1 (inhibitor; GuideToPharmacology)
